Structure: mesoderm pelvic fin bud
Species: Danio rerio
Database: Alliance of Genome Resources curated wild-type expression
Description: Mesoderm part of pelvic fin bud.
Identifier: ZFA:0001386
Synonyms: mesoderm pelvic fin buds
Parent terms: is a mesoderm; part of pelvic fin bud
Aspect: zebrafish anatomy

Genes expressed here (1):
- tbx4 (T-box transcription factor 4): (Juvenile:Days 30-44, RNA in situ) PMID:10664151
